spongiotrophoblast layer development
Homo sapiens, Harmonizome dataset GO Biological Process Annotations 2015

The process in which the spongiotrophoblast layer of the placenta progresses from its formation to its mature state. (Gene Ontology, GO_0060712)

Link: http://amigo.geneontology.org/amigo/term/GO:0060712
Set type: biological process

Genes (8):
- ASCL2 (achaete-scute family bHLH transcription factor 2)
- FBXW8 (F-box and WD repeat domain containing 8)
- ZFAT (zinc finger and AT-hook domain containing)
- ZFP36L1 (ZFP36 like 1 zinc finger CCCH-type)
- ADM (adrenomedullin)
- SENP2 (SUMO specific peptidase 2)
- BIRC6 (baculoviral IAP repeat containing 6)
- CITED1 (Cbp/p300 interacting transactivator with ED-rich tail 1)
